GO term: establishment of localization
Species: Bos taurus
Database: Gene Ontology annotations
Description: Any process that localizes a substance or cellular component. This may occur via movement, tethering or selective degradation.
Identifier: GO:0051234
Synonyms: establishment of localisation
Parent terms: is a localization
Child terms with annotated genes: transport (2604); establishment of protein localization (647); establishment of RNA localization (79); establishment of localization in cell (946); establishment of organelle localization (148)
Aspect: biological process
Further genes annotated only to more specific terms: 2772
Evidence codes: NAS non-traceable author statement

Genes annotated directly (1):
- ACTN1 (actinin alpha 1): involved in, NAS PMID:153745
